Set: regulation of rRNA processing
Species: Homo sapiens
Database: Harmonizome dataset GO Biological Process Annotations 2025
Description: Any process that modulates the frequency, rate or extent of rRNA processing. (Gene Ontology, GO_2000232)
Link: http://amigo.geneontology.org/amigo/term/GO:2000232
Set type: biological process
Association: gene-biological process associations from curated gene annotations
Measurement: association by literature curation

Genes (15):
UTP15, WDR43, DIMT1, METTL18, BUD23, TRMT112, RIOK1, WDR75, RIOK2, HEATR1, SIRT7, NUDT16, USP36, YTHDF2, KAT2B
